GO term: transforming growth factor beta receptor superfamily signaling pathway
Species: Drosophila melanogaster
Database: Gene Ontology annotations
Description: The series of molecular signals initiated by an extracellular ligand binding to a member of the transforming growth factor receptor superfamily, and ending with the regulation of a downstream cellular process, e.g. transcription.
Identifier: GO:0141091
Synonyms: TGF-beta receptor superfamily signaling pathway; TGF-beta receptor superfamily signalling pathway; TGFbeta receptor superfamily signaling pathway; TGFbeta receptor superfamily signalling pathway; transforming growth factor beta receptor superfamily signalling pathway
Parent terms: is a cell surface receptor protein serine/threonine kinase signaling pathway
Child terms with annotated genes: BMP signaling pathway (11); activin receptor signaling pathway (9)
Aspect: biological process
Evidence codes: IEA electronic annotation

Genes annotated directly: involved in, IEA (8):
Actbeta, daw, dpp, gbb, mav, myo, scw, shn

Further genes annotated to more specific terms (8):
babo Mad Med put sax Smox tkv wit
